Macaca tonkeana: curated Gene Ontology annotations
Source: UniProt-GOA
Evidence codes: ISS sequence or structural similarity

extracellular region (cellular component, GO:0005576)
- CAMP (Cathelicidin antimicrobial peptide): located in, ISS

vesicle (cellular component, GO:0031982)
- CAMP: located in, ISS

negative regulation of DNA-templated transcription (biological process, GO:0045892)
- TWIST1 (Twist-related protein 1): involved in, ISS

neutrophil activation (biological process, GO:0042119)
- CAMP: involved in, ISS
